Gene set: Advanced Glycation End Products Pathway in Diabetic Microangiopathy
Species: Homo sapiens
Database: Enrichr library Elsevier Pathway Collection
Set type: genes taking part in a curated pathway
Resource: http://www.transgene.ru/disease-pathways/

Genes (22):
- AGER (advanced glycosylation end-product specific receptor)
- AKT1 (AKT serine/threonine kinase 1)
- EDN1 (endothelin 1)
- HMGB1 (high mobility group box 1)
- HRAS (HRas proto-oncogene, GTPase)
- ICAM1 (intercellular adhesion molecule 1)
- JUN (Jun proto-oncogene, AP-1 transcription factor subunit)
- KRAS (KRas proto-oncogene, GTPase)
- MAP2K1 (mitogen-activated protein kinase kinase 1)
- MAP2K2 (mitogen-activated protein kinase kinase 2)
- MAPK1 (mitogen-activated protein kinase 1)
- NFKBIA (NFKB inhibitor alpha)
- NOX1 (NADPH oxidase 1)
- NOX4 (NADPH oxidase 4)
- PDPK1 (3-phosphoinositide dependent protein kinase 1)
- PLAT (plasminogen activator, tissue type)
- PLAU (plasminogen activator, urokinase)
- RAF1 (Raf-1 proto-oncogene, serine/threonine kinase)
- S100A12 (S100 calcium binding protein A12)
- S100A8 (S100 calcium binding protein A8)
- SERPINE1 (serpin family E member 1)
- VCAM1 (vascular cell adhesion molecule 1)
